Organism: Homo sapiens
Source: Human Protein Atlas

Genes (439):
TRBV3-1, KRTAP5-9, TRAJ9, CSF2, GPR88, CD1D, KCNA6, TRAJ11, TRAJ7, ELOVL5, TRBV6-8, TRAJ14, SAMD10, CD247, CDC20B, TRBV7-4, IL32, PIKFYVE, DOCK1, SYNGR3, ELMO1, AL161785.2, SIX6, TRBJ2-1, MSL2,
TRBV19, TRBV2, CCDC138, GRAP2, TRGJ1, SCAI, UBQLNL, FYB1, CFAP97D2, CD3E, ZBTB1, GBP2, IL9, ENSG00000250349, CCR5, SAPCD1, SLC9B1, UTS2B, IL2RB, FGD3, TRAV20, TRAV3, ARSG, TRAV5, CD7,
PITPNM2, ITIH4, KRT72, TBC1D3D, RALGDS, CDKN2D, SSBP3, BCL11B, PRR5, ZNF154, KLF12, TRAV8-4, TRBV20-1, PLGLB1, TRBV10-3, MOCS1, ZMIZ1, NUCB2, SIRPG, AKAP5, TRBJ1-1, IGHV8-51-1, CD2, LIN7A, RBPJL,
CIMAP2, TRBV11-3, CD226, CD8A, GML, CCR9, IKZF2, TLR5, TRAJ26, SASH3, TRAF3IP3, TRAJ40, EPHB6, TNRC6C, TRBJ2-5, MVB12B, STAT4, SYCE2, SMIM35, PDE3B, PPP1R21, SARDH, AAK1, USP49, EVL,
DENND2D, FLT3LG, TRAJ3, LRRFIP1, NDST3, TIGIT, TRAJ37, CD1E, TRAJ4, TRBV11-1, GBP5, TRAJ27, PRKCQ, MATN4, TRBJ1-5, TNNI2, ITK, CD1A, RGPD2, GPR174, TRBV12-3, TRBV27, TSPAN7, TRBV7-7, CD40LG,
SEMA4D, TRBV17, TRAV12-3, TRBV15, LSP1, CDRT4, KLHL3, ADA, USP20, LDLRAD4, TRBJ2-7, SLC29A1, TFDP2, JAML, TSHR, TRAJ32, IGHV1-24, GPR65, LRRC37B, ASCL4, GIMAP1-GIMAP5, MPHOSPH9, TRAV1-1, SOX4, PKDREJ,
IL13, RCBTB2, MRGPRD, GGTA1, TRAJ22, RNF213, PADI6, TRBV5-4, PPM1M, DDHD1, SGMS1, ENSG00000281179, OTP, RGS9, FOXB1, TRBC2, SLIT1, ZNF101, GNA15, TRGC2, ENSG00000283189, SLA, TRAJ13, FNDC9, TRAV12-1,
CD300A, PGGHG, TRAV13-2, OVGP1, TRBV23-1, TOX, MYO18B, TRGV8, CD3G, FMNL1, HDAC4, CSMD1, CARMIL2, TRBJ1-4, TRAV18, GPR171, DYDC1, NCR2, TRBJ2-2, GIMAP7, BHLHE23, TRAV19, TRGV1, KRT73, ARHGDIB,
MAPK8, LCT, DPY19L1, TRAJ5, LPA, TRAJ20, ENSG00000258465, GIMAP2, PIK3R5, CHI3L2, PLGLB2, PROZ, ENSG00000289723, APOBEC3D, IL36A, TRBJ1-6, TRBV4-1, ASB3, HES4, TTC16, TRAJ34, TRAJ21, RTP5, TBC1D10C, BDH2,
CDK6, PDE7A, PRR33, TRAV22, THEMIS, ITGAD, TRBV18, GIMAP1, TRBJ2-4, TRGV5, SLC9B2, HMGN5, GZMM, SEPTIN1, PRKG2, TRBV6-5, LZTFL1, TRBV5-6, CEP70, TASP1, HEATR4, FARS2, ENPP6, TRBV4-2, GM2A,
C2orf78, TRBJ2-6, TRBC1, TRGV2, TRAJ30, STIM1, IFNG, LRRC38, DTHD1, C14orf39, FCRL6, TNFRSF4, PGPEP1L, ZNF575, TRBV30, TRGV4, ADAMTS17, TRAJ16, TRAJ6, JAKMIP1, GRK3, TRBV6-6, TRAV8-3, OR13J1, SCART1,
TMEM217B, LORICRIN, IGHV4OR15-8, GIMAP5, RAD54L, TRBV5-7, CD6, TRAT1, FYN, TRDJ3, ICOS, RHOXF1, SHQ1, CHAC2, TRBJ2-2P, ACBD7, ITM2A, TRBV14, PTGDR2, IGHV3-13, TRAV17, CTSW, OR8S1, IL15, TRAV23DV6,
CD1B, CCL1, RHOH, PRKCH, ENSG00000267360, TRBV7-2, PTP4A2, DLEU7, CD160, TRAV12-2, ALDH1A2, MINAR2, OSTF1, MC5R, TRGV3, NINL, TNFRSF18, LCK, TRAV16, CLEC4A, ZGRF1, TRGJ2, EFCAB8, CYP2E1, CFAP57,
PTCRA, TRAC, KCTD19, NOTCH1, TRBV7-9, GXYLT2, IGHV1OR15-1, MS4A6E, FAM236B, CCR8, DGKA, TRAJ36, TRBV13, USP44, IPO11, NCOA1, CD8B, MCPH1, TRAV8-1, TRAJ1, KLRF2, SRD5A2, UBE2D3, TRBJ1-2, TRBV10-1,
TRAJ23, SAXO4, GIMAP6, PLCL1, PXYLP1, IL9R, PLCH1, ENSG00000282804, CYLD, CCR4, TRBJ2-3, CD5, MKRN3, TRBV5-5, GLP1R, FBXO25, NEIL3, TRAV2, GBA3, TCF7, TRAJ28, PON1, DDX4, PTGER4, KIF3A,
N4BP2, TRAJ24, IL2, FANK1, CRTAM, TRAV24, FOXP3, STAT5B, UQCRHL, ZAP70, IGHV3-16, SH2D1A, CRYGN, OR10G2, XCL1, PDX1, CD1C, ACAP1, TRAJ19, TRAV4, NFKB1, CD96, MYO7B, TRAJ2, OR10R2,
TLX3, GLI2, NINJ2, LAT, SEPTIN6, HNRNPCL3, TRAJ17, CCDC88C, ABCG1, SLA2, TRDV1, TMEM225B, TRBJ1-3, IL5, TRBV6-3, HAND1, CD3D, CISD2, OR10T2, CEP85L, TRBV6-7, RBM15, TRAV25, GLB1L3, GZMA,
RGPD3, CLDND1, POLG, ATAD5, C9, DOCK2, SYTL3, UBASH3A, OR52A5, TRBV16, ATP2A3, SLC23A1, ZNF683, SLFN12L

Gene class: Cell line expression cluster 59: Leukemia - T-cell receptor
